Phenotype: Thoracolumbar kyphoscoliosis
Species: Homo sapiens
Database: Human Phenotype Ontology gene annotations
Identifier: HP:0003423
Synonyms: Dorsolumbar kyphosis
Parent terms: is a Kyphoscoliosis; is a Thoracolumbar scoliosis; is a Thoracolumbar kyphosis

Genes with this phenotype in their diseases (8):
- CDH11 (cadherin 11): Branchioskeletogenital syndrome (ORPHA:1299, frequent)
- CCN6 (cellular communication network factor 6): Progressive pseudorheumatoid dysplasia (ORPHA:1159, frequent)
- LHX3 (LIM homeobox 3): Non-acquired combined pituitary hormone deficiency-sensorineural hearing loss-spine abnormalities syndrome (ORPHA:231720, very frequent)
- SLC26A2 (solute carrier family 26 member 2): Atelosteogenesis type II (ORPHA:56304, frequent)
- GNPTAB (N-acetylglucosamine-1-phosphate transferase subunits alpha and beta): mucolipidosis type II (OMIM:252500)
- MGAT2 (alpha-1,6-mannosyl-glycoprotein 2-beta-N-acetylglucosaminyltransferase): MGAT2-congenital disorder of glycosylation (OMIM:212066)
- POP1 (POP1 ribonuclease P/MRP subunit): anauxetic dysplasia 2 (OMIM:617396)
- RMP64 (ribonuclease MRP subunit p64): anauxetic dysplasia 3 (OMIM:618853, 2/2)
